Gene set: Hemoglobinemia
Species: Homo sapiens
Database: Enrichr library Rare Diseases AutoRIF ARCHS4 Predictions
Set type: genes associated with a disease
Resource: https://amp.pharm.mssm.edu/geneshot/

Genes (200):
TDO2, SLC22A1, HYAL1, SERPINC1, SELENOP, HAL, HPN, SLC25A47, CFHR2, HCK, APOL6, AGXT, OSGIN1, AQP9, HP, AFM, APOC1, SDS, CYP27A1, ORM1, SERPINA11, C1RL, ACSL4, ORM2, POR,
HPR, MST1, HPD, MBL2, F13B, CFHR3, C4A, ASGR2, AOX1, TNIP1, CYP2C8, ARG1, AMBP, IRAK2, GJB1, APOF, MTND4P20, FMO5, IL13RA1, PCK2, A2M, TLR2, HNMT, GPR84, FOSL2,
H6PD, CYP2C9, PLG, LRG1, CFHR5, ANG, ADH4, RP5-966M1.6, F11, CD68, CPB2, FGL1, NINJ1, UGT1A4, F5, SNTB1, ABCB11, C4BPA, TAT, ITIH1, HGFAC, TRIM25, APCS, C6, SQOR,
FGB, A1CF, NR1H4, SERPINA7, SLC2A2, CEBPB, F7, TF, SLC38A3, APOC2, EPHX1, CYP4A11, RP11-903H12.5, APOA2, ANGPTL3, AGT, TOM1, CHST15, UGT2B10, ABCB4, VTN, SBNO2, SPSB1, CFH, SLC22A7,
CYP4F3, ACSM5, C3, NR1I2, TMEM127, SERPINA5, PAH, ALDH4A1, FTCD, SERPINA4, SLCO1B1, PLGLB2, GLYCTK, C5, PILRA, UGT2B4, APOH, LILRB2, PLAUR, C1S, AKR1C4, KNG1, ITIH2, HAO1, APOB,
SEC16B, ABCC6, SLC39A14, SOD2, GYS2, HPX, FGG, SERPINA3, KHNYN, CYP2D6, MGAT1, RNF19B, MAT1A, F9, MLXIPL, FGA, CXCL16, ALB, F2, SOCS3, GK, ABCG8, CYP2E1, SERPINA1, PROC,
C4B_2, UGT2B7, C3P1, HSD17B6, AMPD3, PRODH2, APOM, C2, ADH6, DPYS, ABCC2, TGOLN2, IER3, FCGRT, C8B, ADH1A, MST1P2, ASGR1, AHSG, SAA4, BCL3, PFKFB3, RIPK1, ITIH4, IGF2R,
ZC3H12A, APOA5, IL1B, ICAM1, APOC4-APOC2, CXCL8, CP, CFI, CFHR4, GCKR, HGD, ITIH3, PCK1, HNF4A, G6PC1, INHBC, SERPIND1, TMBIM1, ACSL1, VNN1, ACOX2, C8A, CES1, CFB, SERPINF2
